Organism: Mus musculus
Source: miEAA, GO Annotations indirect mature

microRNAs (11):
mmu-miR-1195, mmu-miR-126a-3p, mmu-miR-139-5p, mmu-miR-1a-3p, mmu-miR-206-3p, mmu-miR-3082-5p, mmu-miR-3089-5p, mmu-miR-3113-5p, mmu-miR-654-3p, mmu-miR-742-3p, mmu-miR-804

microRNA set: negative regulation of ectodermal cell fate specification (GO:0042666)
